Term: skin melanoma
Species: Homo sapiens
Database: DISEASES (Jensen lab), experiments channel; confidence from 1 to 5
Description: A skin cancer that has material basis in melanocytes.
Identifier: DOID:8923
Synonyms: cutaneous malignant melanoma; cutaneous melanoma; hereditary dysplastic nevus syndrome; malignant melanoma of skin
Parent terms: is a melanoma; is a skin cancer

Genes annotated directly: confidence 2, TIGA (101):
- ADGRV1 (adhesion G protein-coupled receptor V1)
- DCST1 (DC-STAMP domain containing 1)
- CERS2 (ceramide synthase 2)
- LRRIQ4 (leucine rich repeats and IQ motif containing 4)
- GRM5 (glutamate metabotropic receptor 5)
- PMVK (phosphomevalonate kinase)
- DCST2 (DC-STAMP domain containing 2)
- AHR (aryl hydrocarbon receptor)
- EFNA4 (ephrin A4)
- GPRC5A (G protein-coupled receptor class C group 5 member A)
- SLK (STE20 like kinase)
- EIF2S2 (eukaryotic translation initiation factor 2 subunit beta)
- STN1 (STN1 subunit of CST complex)
- SENP3 (SUMO specific peptidase 3)
- MX2 (MX dynamin like GTPase 2)
- TYRP1 (tyrosinase related protein 1)
- OCA2 (OCA2 melanosomal transmembrane protein)
- CTXND2 (cortexin domain containing 2)
- CKS1B (CDC28 protein kinase regulatory subunit 1B)
- TYR (tyrosinase)
- RTEL1 (regulator of telomere elongation helicase 1)
- RXFP3 (relaxin family peptide receptor 3)
- NOX4 (NADPH oxidase 4)
- TUBB3 (tubulin beta 3 class III)
- CYP1B1 (cytochrome P450 family 1 subfamily B member 1)
- PDE6A (phosphodiesterase 6A)
- PBXIP1 (PBX homeobox interacting protein 1)
- ATP1B2 (ATPase Na+/K+ transporting subunit beta 2)
- TP53 (tumor protein p53)
- SPIRE2 (spire type actin nucleation factor 2)
- FLAD1 (flavin adenine dinucleotide synthetase 1)
- AMACR (alpha-methylacyl-CoA racemase)
- DDX47 (DEAD-box helicase 47)
- FXR2 (FMR1 autosomal homolog 2)
- HEBP1 (heme binding protein 1)
- CENPBD1P (CENPB DNA-binding domain containing 1, pseudogene)
- SETDB1 (SET domain bifurcated histone lysine methyltransferase 1)
- MYNN (myoneurin)
- MC1R (melanocortin 1 receptor)
- MPDU1 (mannose-P-dolichol utilization defect 1)
- SHBG (sex hormone binding globulin)
- CDC42SE1 (CDC42 small effector 1)
- LURAP1L (leucine rich adaptor protein 1 like)
- FMN1 (formin 1)
- C1QTNF3 (C1q and TNF related 3)
- RALY (RALY heterogeneous nuclear ribonucleoprotein)
- GPR37 (G protein-coupled receptor 37)
- ADAM15 (ADAM metallopeptidase domain 15)
- ANXA9 (annexin A9)
- FANCA (FA complementation group A)
- SHC1 (SHC adaptor protein 1)
- BNIPL (BCL2 interacting protein like)
- PYGO2 (pygopus family PHD finger 2)
- EFNA3 (ephrin A3)
- ARNT (aryl hydrocarbon receptor nuclear translocator)
- SLC6A3 (solute carrier family 6 member 3)
- CD68 (CD68 molecule)
- DBNDD1 (dysbindin domain containing 1)
- CDKN2B (cyclin dependent kinase inhibitor 2B)
- C11orf65 (chromosome 11 open reading frame 65)
- TERT (telomerase reverse transcriptase)
- LRRC34 (leucine rich repeat containing 34)
- MED13L (mediator complex subunit 13L)
- PRUNE1 (prune exopolyphosphatase 1)
- LRRC31 (leucine rich repeat containing 31)
- SOX15 (SRY-box transcription factor 15)
- ACTRT3 (actin related protein T3)
- DRC4 (dynein regulatory complex subunit 4)
- ADAMTS12 (ADAM metallopeptidase with thrombospondin type 1 motif 12)
- RMDN2 (regulator of microtubule dynamics 2)
- SH3PXD2A (SH3 and PX domains 2A)
- C1orf56 (chromosome 1 open reading frame 56)
- PPARGC1B (PPARG coactivator 1 beta)
- NPAT (nuclear protein, coactivator of histone transcription)
- SAT2 (spermidine/spermine N1-acetyltransferase family member 2)
- SLC45A2 (solute carrier family 45 member 2)
- WRAP53 (WD repeat containing antisense to TP53)
- ANKRD11 (ankyrin repeat domain 11)
- EFNB3 (ephrin B3)
- SLC6A19 (solute carrier family 6 member 19)
- MINDY1 (MINDY lysine 48 deubiquitinase 1)
- CDH1 (cadherin 1)
- GPRC5D (G protein-coupled receptor class C group 5 member D)
- EIF4A1 (eukaryotic translation initiation factor 4A1)
- CDKN2A (cyclin dependent kinase inhibitor 2A)
- ATM (ATM serine/threonine kinase)
- MLLT11 (MLLT11 transcription factor 7 cofactor)
- MITF (melanocyte inducing transcription factor)
- APOLD1 (apolipoprotein L domain containing 1)
- CDKAL1 (CDKAL1 threonylcarbamoyladenosine tRNA methylthiotransferase)
- DEF8 (differentially expressed in FDCP 8 homolog)
- ATP11A (ATPase phospholipid transporting 11A)
- MTAP (methylthioadenosine phosphorylase)
- HERC2 (HECT and RLD domain containing E3 ubiquitin protein ligase 2)
- LENEP (lens epithelial protein)
- PLA2G6 (phospholipase A2 group VI)
- SLC6A18 (solute carrier family 6 member 18)
- ZBTB7B (zinc finger and BTB domain containing 7B)
- DNAH2 (dynein axonemal heavy chain 2)
- CLPTM1L (CLPTM1 like)
- TCF25 (TCF25 ribosome quality control complex subunit)

Genes annotated directly: confidence 1, TIGA (115):
AGR3, CPNE7, SMIM24, LIME1, HDAC10, FHIP2B, TRAK2, TRPA1, DENND6B, HIPK1, LTO1, NPM2, AMDHD1, DMTN, DPEP1, ASIP, SPATA2L, RAPGEF1, ZGPAT, RPGRIP1L, NUDT18, HLA-DQB2, POMT1, COL17A1, SNRPF,
REEP4, CCND1, LYSMD3, ARFRP1, NFIC, HSD17B2, TRABD, RSBN1, SFTPC, PSMB8, BMP1, DCLRE1B, MFSD12, CDK10, AKAP12, HMG20B, LTA4H, GMEB2, PARP1, PLXNB2, MAPK11, DSTYK, TBXA2R, HR, MPHOSPH6,
MAGI3, PSMB9, TNFRSF6B, ARHGEF12, GABPB2, BACH2, HLA-DOB, SELENOO, TAP1, MCF2L, LGI3, GIPC3, RBBP5, HLA-DQA2, STMN3, SLC2A4RG, OAF, PPP6R2, FZR1, PTPN22, NUAK2, CCDC38, BCL2L15, SPATA33, CASP10,
FOXQ1, FGF17, CDH3, UCK1, ZBTB46, CDCA7L, AP4B1, PIP5K1C, PRRT1B, GREM1, DMRTA1, TEKTIP1, HAL, MKLN1, HELZ2, ZNF276, MAPK12, TANGO6, VPS9D1, KIAA0930, TLCD5, CTSK, ZFP36L1, TAP2, OLFML3,
LRIG2, FTO, TUBGCP6, TMCC2, CHMP1A, CACTIN, XPO7, RAPGEF5, DTNB, SOX6, FLACC1, POU2F3, DOHH, CASP8, FOXD3
